GO term: regulation of cytokinesis, actomyosin contractile ring assembly
Species: Canis lupus familiaris
Database: Gene Ontology annotations
Description: Any process that modulates the frequency, rate or extent of cytokinesis, actomyosin contractile ring assembly.
Identifier: GO:2000431
Synonyms: regulation of contractile ring assembly
Parent terms: is a regulation of cytokinetic process; is a regulation of cellular component biogenesis; is a regulation of actomyosin structure organization
Regulates: regulates actomyosin contractile ring assembly
Aspect: biological process
Evidence codes: IEA electronic annotation

Genes annotated directly (1):
- ECT2 (epithelial cell transforming 2): involved in, IEA
